Organism: Homo sapiens
Source: Harmonizome dataset HMDB Metabolites of Enzymes
Set type: metabolite
Association: protein-metabolite associations by manual literature curation
Measurement: association by literature curation

Genes (42):
CEPT1, PLA2G12B, PLSCR4, SELENOI, ABHD4, PLSCR1, ATP8B3, PLA2G10, ATP11A, ATP10A, PLA2G3, PLTP, PISD, ATP10D, PLSCR3, PLA2G2D, ATP9A, PLD1, PLD3, ATP10B, PLA2G6, ATP8B1, PLA2G1B, PLA2G4A, PLD2,
ATP8A1, ATP8B2, PLA2G5, ATP8A2, PEBP4, NAPEPLD, ATP8B4, ATP11C, PLSCR2, PLD4, PLA2G2F, PLA2G2E, ATP11B, PLA2G4B, PEBP1, PLSCR5, PEMT

Gene set: PE(24:1(15Z)/20:5(5Z,8Z,11Z,14Z,17Z))
Link: http://www.hmdb.ca/metabolites/HMDB09764
